Organism: Gallus gallus
Source: Gene Ontology annotations
Aspect: biological process
Evidence codes: IEA electronic annotation

Genes annotated directly (2):
- ARRDC4 (arrestin domain containing 4): involved in, IEA
- ARRDC1 (arrestin domain containing 1): involved in, IEA

Further genes annotated to more specific terms (4):
ATP13A2, CD34, COPS5, RAB11A

GO term: extracellular vesicle biogenesis
The assembly and secretion a set of components to form an extracellular vesicule, a membrane-bounded vesicle that is released into the extracellular region. Extracellular vesicles include exosomes, microvesicles and apoptotic bodies, based on the mechanism by which they are released from cells and differentiated based on their size and content.
Identifier: GO:0140112
Synonyms: extracellular vesicle assembly
Parent terms: is a cellular component biogenesis
Child terms with annotated genes: extracellular exosome biogenesis (4)
